Organism: Danio rerio
Source: Alliance of Genome Resources curated wild-type expression
Aspect: zebrafish anatomy
Further genes annotated only to more specific terms: 421

Genes expressed here (137):
- etv5a (ETS variant transcription factor 5a): (Gastrula:Bud, RNA in situ)
- cdh6 (cadherin 6): (Segmentation:5-9 somites, RNA in situ) PMID:16258934
- csnk1db (casein kinase 1, delta b): (Gastrula:Bud, RNA in situ) PMID:18064361
- hs6st2 (heparan sulfate 6-O-sulfotransferase 2): (Segmentation:1-4 somites, RNA in situ) PMID:17075883
- foxd3 (forkhead box D3): (Segmentation:10-13 somites, RNA in situ) PMID:17716875
- ccnd1 (cyclin D1): (Segmentation:5-9 somites, RNA in situ)
- sox21b (SRY-box transcription factor 21b): (Segmentation:1-4 somites, RNA in situ) PMID:21492149
- gli3 (GLI family zinc finger 3): (Gastrula:Bud, RNA in situ) PMID:15617692; (Segmentation:10-13 somites, RNA in situ) PMID:15617692
- ccnb1 (cyclin B1): (Gastrula:Bud, RNA in situ)
- lmo4la (LIM domain only 4-like a): (Segmentation:5-9 somites, RNA in situ) PMID:17692837
- sox3 (SRY-box transcription factor 3): (Segmentation:5-9 somites, RNA in situ)
- foxb1a (forkhead box B1a): (Gastrula:75%-epiboly, RNA in situ); (Gastrula:Germ-ring, RNA in situ); 4 more
- zic3 (zic family member 3 heterotaxy 1 (odd-paired homolog, Drosophila)): (Segmentation:10-13 somites, RNA in situ) PMID:30716445
- gsc (goosecoid): (Gastrula:90%-epiboly, RNA in situ) PMID:9007230; (Gastrula:Bud, RNA in situ) PMID:9007230
- agrn (agrin): (Gastrula:Bud, RNA in situ) PMID:17110391
- etv4 (ETS variant transcription factor 4): (Segmentation:1-4 somites, RNA in situ) PMID:17239227
- spry4 (sprouty homolog 4 (Drosophila)): (Gastrula:Shield, RNA in situ); (Gastrula:90%-epiboly, RNA in situ); 4 more
- cdh2 (cadherin 2, type 1, N-cadherin (neuronal)): (Segmentation:10-13 somites, RNA in situ) PMID:15768401
- hnrnpl (heterogeneous nuclear ribonucleoprotein L): (Segmentation:5-9 somites, RNA in situ); (Gastrula:Bud, RNA in situ)
- glud1b (glutamate dehydrogenase 1b): (Gastrula:Bud, RNA in situ)
- irx7 (iroquois homeobox 7): (Gastrula:75%-epiboly, RNA in situ); (Gastrula:50%-epiboly, RNA in situ); 4 more
- raraa (retinoic acid receptor, alpha a): (Segmentation:1-4 somites, RNA in situ); (Segmentation:10-13 somites, RNA in situ); 1 more
- syne2b (spectrin repeat containing, nuclear envelope 2b): (Segmentation:5-9 somites, RNA in situ)
- foxa2 (forkhead box A2): (Segmentation:5-9 somites, RNA in situ) PMID:7687227; (Segmentation:10-13 somites, RNA in situ) PMID:7687227
- en2b (engrailed homeobox 2b): (Segmentation:1-4 somites, RNA in situ) PMID:15459102
- rbfox1 (RNA binding fox-1 homolog 1): (Segmentation:10-13 somites, RNA in situ) PMID:21925157
- wu:fc51d09 (wu:fc51d09): (Segmentation:5-9 somites, RNA in situ)
- rax: (Gastrula:Shield, RNA in situ) PMID:15996547; (Gastrula:75%-epiboly, RNA in situ) PMID:15996547; 3 more
- elavl3 (ELAV like RNA binding protein 3): (Segmentation:10-13 somites, RNA in situ) PMID:17331493
- irx5b (iroquois homeobox 5b): (Segmentation:10-13 somites, RNA in situ) PMID:16217788
- dmrta2 (DMRT like family A2): (Gastrula:Bud, RNA in situ) PMID:22023386
- fzd8b (frizzled class receptor 8b): (Gastrula:50%-epiboly, RNA in situ); (Gastrula:Shield, RNA in situ); 4 more
- nkx2.2a (NK2 homeobox 2a): (Segmentation:5-9 somites, RNA in situ) PMID:7600991; (Gastrula:Bud, RNA in situ)
- meis3 (myeloid ecotropic viral integration site 3): (Gastrula:Bud, RNA in situ)
- cyp26a1 (cytochrome P450 family 26 subfamily A member 1): (Gastrula:75%-epiboly, RNA in situ); (Gastrula:Bud, RNA in situ); 5 more
- map1b (microtubule-associated protein 1B): (Segmentation:1-4 somites, RNA in situ) PMID:26782621
- lhx5 (LIM homeobox 5): (Gastrula:Bud, RNA in situ) PMID:16854974
- xrcc6 (X-ray repair cross complementing 6): (Segmentation:10-13 somites, RNA in situ) PMID:17630212
- dlx3b (distal-less homeobox 3b): (Segmentation:10-13 somites, RNA in situ) PMID:16638810; (Segmentation:10-13 somites, RNA in situ) PMID:17392791
- cobl (cordon-bleu WH2 repeat protein): (Segmentation:10-13 somites, RNA in situ) PMID:21129373; (Segmentation:5-9 somites, RNA in situ) PMID:21129373
- gja1b (gap junction protein alpha 1b): (Gastrula:Bud, RNA in situ)
- fezf2 (FEZ family zinc finger 2): (Gastrula:Bud, RNA in situ) PMID:17164418; (Gastrula:Bud, RNA in situ) PMID:16958103
- tmsb2 (thymosin beta 2): (Segmentation:10-13 somites, RNA in situ) PMID:24732964
- nr5a2 (nuclear receptor subfamily 5, group A, member 2): (Segmentation:5-9 somites, RNA in situ) PMID:16162335
- fzd8a (frizzled class receptor 8a): (Segmentation:10-13 somites, RNA in situ) PMID:18924237
- sfrp1a (secreted frizzled-related protein 1a): (Gastrula:Bud, RNA in situ) PMID:16545988; (Gastrula:Bud, RNA in situ) PMID:16504595; 2 more
- crabp2b (cellular retinoic acid binding protein 2, b): (Segmentation:1-4 somites, RNA in situ) PMID:15661643
- emx3 (empty spiracles homeobox 3): (Gastrula:Bud, RNA in situ) PMID:16818451; (Gastrula:Bud, RNA in situ) PMID:16854974
- daw1 (dynein assembly factor with WD repeats 1): (Segmentation:5-9 somites, RNA in situ) PMID:20568242
- tlc (secreted frizzled-related protein): (Gastrula:Bud, RNA in situ) PMID:16818451
- otpb (orthopedia homeobox b): (Segmentation:1-4 somites, RNA in situ) PMID:17074092
- pax6a (paired box 6a): (Gastrula:Bud, RNA in situ) PMID:16775002
- twist3 (twist3): (Segmentation:10-13 somites, RNA in situ) PMID:17685477
- gli2b (GLI family zinc finger 2b): (Segmentation:1-4 somites, RNA in situ) PMID:15614761
- pla2g6 (phospholipase A2, group VI (cytosolic, calcium-independent)): (Gastrula:Bud, RNA in situ) PMID:42196263
- il17rd (interleukin 17 receptor D): (Gastrula:Germ-ring, RNA in situ); (Gastrula:Bud, RNA in situ); 4 more
- fstl1a (follistatin like 1a): (Segmentation:5-9 somites, RNA in situ)
- unc5b (unc-5 netrin receptor B): (Segmentation:10-13 somites, RNA in situ) PMID:17708418
- tshz1 (teashirt zinc finger homeobox 1): (Segmentation:1-4 somites, RNA in situ) PMID:17035100
- lhx3 (LIM homeobox 3): (Segmentation:5-9 somites, RNA in situ) PMID:8575312; (Segmentation:10-13 somites, RNA in situ) PMID:8575312
- rfx2 (regulatory factor X, 2 (influences HLA class II expression)): (Gastrula:Bud, RNA in situ) PMID:22233545
- tjp1a (tight junction protein 1a): (Segmentation:10-13 somites, immunohistochemistry) PMID:19759292
- pou3f2a (POU class 3 homeobox 2a): (Gastrula:Bud, RNA in situ)
- dner (delta/notch like EGF repeat containing): (Segmentation:1-4 somites, RNA in situ) PMID:23328254
- pou3f3a (POU class 3 homeobox 3a): (Segmentation:5-9 somites, RNA in situ) PMID:9507055
- wnt3a (wingless-type MMTV integration site family, member 3A): (Segmentation:5-9 somites, RNA in situ) PMID:15708563
- si:ch211-222l21.1 (si:ch211-222l21.1): (Segmentation:5-9 somites, RNA in situ)
- sox2 (SRY-box transcription factor 2): (Segmentation:1-4 somites, RNA in situ) PMID:27418670
- crabp2a (cellular retinoic acid binding protein 2, a): (Segmentation:1-4 somites, RNA in situ) PMID:15661643
- olig2 (oligodendrocyte lineage transcription factor 2): (Segmentation:5-9 somites, RNA in situ) PMID:12167410
- rgra (retinal G protein coupled receptor a): (Segmentation:1-4 somites, RNA in situ); (Segmentation:5-9 somites, RNA in situ); 1 more
- zic1 (zic family member 1 (odd-paired homolog, Drosophila)): (Gastrula:Bud, RNA in situ) PMID:19258008
- hs6st1a (heparan sulfate 6-O-sulfotransferase 1a): (Segmentation:5-9 somites, RNA in situ) PMID:17075883
- lhx1a (LIM homeobox 1a): (Segmentation:10-13 somites, RNA in situ) PMID:9264264
- her4.1 (hairy-related 4, tandem duplicate 1): (Segmentation:1-4 somites, RNA in situ) PMID:21586122
- zgc:66433 (zgc:66433): (Gastrula:Shield, RNA in situ); (Gastrula:50%-epiboly, RNA in situ); 4 more
- dla (deltaA): (Segmentation:10-13 somites, RNA in situ) PMID:15768401; (Segmentation:10-13 somites, immunohistochemistry) PMID:19924821
- shisa2a (shisa family member 2a): (Gastrula:Bud, RNA in situ); (Gastrula:Germ-ring, RNA in situ); 4 more
- otx1 (orthodenticle homeobox 1): (Gastrula:75%-epiboly, RNA in situ) PMID:11291860; (Gastrula:90%-epiboly, RNA in situ) PMID:11291860; 2 more
- dlx5a (distal-less homeobox 5a): (Segmentation:10-13 somites, RNA in situ) PMID:30889190
- mdka (midkine a): (Segmentation:5-9 somites, RNA in situ) PMID:15833916
- mpped2 (metallophosphoesterase domain containing 2b): (Segmentation:10-13 somites, RNA in situ) PMID:15820136
- cdx1a (caudal type homeobox 1a): (Segmentation:10-13 somites, RNA in situ) PMID:17507415
- akap12b (A-kinase anchoring protein 12b): (Segmentation:5-9 somites, RNA in situ)
- neurog1 (neurogenin 1): (Gastrula:Germ-ring, RNA in situ); (Gastrula:Shield, RNA in situ); 5 more
- otx2b (orthodenticle homeobox 2b): (Gastrula:75%-epiboly, RNA in situ) PMID:16611693; (Gastrula:Shield, RNA in situ) PMID:16611693; 5 more
- egr2b (early growth response 2b): (Gastrula:Bud, RNA in situ)
- st8sia2 (ST8 alpha-N-acetyl-neuraminide alpha-2,8-sialyltransferase 2): (Gastrula:Shield, RNA in situ); (Gastrula:90%-epiboly, RNA in situ); 4 more
- scoca (short coiled-coil protein a): (Gastrula:Bud, RNA in situ)
- plekhh1 (pleckstrin homology, MyTH4 and FERM domain containing H1): (Segmentation:1-4 somites, RNA in situ) PMID:17065323
- fkrp (fukutin related protein): (Segmentation:1-4 somites, RNA in situ) PMID:18632251
- fzd7b (frizzled class receptor 7b): (Segmentation:5-9 somites, RNA in situ); (Gastrula:Bud, RNA in situ)
- klf6a (KLF transcription factor 6a): (Segmentation:10-13 somites, RNA in situ) PMID:26015096
- adamts18 (ADAM metallopeptidase with thrombospondin type 1 motif, 18): (Segmentation:1-4 somites, RNA in situ); (Segmentation:10-13 somites, RNA in situ); 1 more
- her13 (hairy-related 13): (Gastrula:Bud, RNA in situ) PMID:21586122; (Segmentation:1-4 somites, RNA in situ) PMID:21586122
- sox11a (SRY-box transcription factor 11a): (Segmentation:5-9 somites, RNA in situ)
- nkx2.4b (NK2 homeobox 4b): (Gastrula:Bud, RNA in situ) PMID:18701549
- twist1a (twist family bHLH transcription factor 1a): (Segmentation:5-9 somites, RNA in situ) PMID:17567594; (Segmentation:10-13 somites, RNA in situ) PMID:17567594
- mych (myelocytomatosis oncogene homolog): (Gastrula:Bud, RNA in situ)
- shhb (sonic hedgehog signaling molecule b): (Segmentation:1-4 somites, RNA in situ) PMID:20463883; (Gastrula:Bud, RNA in situ) PMID:20463883
- sox19b (SRY-box transcription factor 19b): (Gastrula:Bud, RNA in situ)
- scube2 (signal peptide, CUB domain, EGF-like 2): (Segmentation:5-9 somites, RNA in situ) PMID:15753045
- dre-mir-462 (microRNA 462): (Segmentation:1-4 somites, RNA in situ) PMID:26265472
- celsr2 (cadherin, EGF LAG seven-pass G-type receptor 2): (Segmentation:5-9 somites, RNA in situ) PMID:35213071
- sall1a (spalt-like transcription factor 1a): (Segmentation:1-4 somites, RNA in situ) PMID:12590351
- hoxb1a (homeobox B1a): (Gastrula:Bud, RNA in situ) PMID:12050134; (Gastrula:Bud, RNA in situ)
- myh10 (myosin, heavy chain 10, non-muscle): (Segmentation:1-4 somites, RNA in situ) PMID:24613615
- shha (sonic hedgehog signaling molecule a): (Gastrula:Bud, RNA in situ) PMID:25489906; (Segmentation:5-9 somites, RNA in situ) PMID:8269519; 2 more
- appl1 (adaptor protein, phosphotyrosine interacting with PH domain and leucine zipper 1): (Segmentation:1-4 somites, immunohistochemistry) PMID:18455989
- gbx1 (gastrulation brain homeobox 1): (Segmentation:10-13 somites, RNA in situ)
- her2 (hairy-related 2): (Segmentation:1-4 somites, RNA in situ) PMID:25446033
- epha4a (eph receptor A4a): (Segmentation:10-13 somites, RNA in situ) PMID:16904099
- zic2b (zic family member 2 (odd-paired homolog, Drosophila) b): (Gastrula:Bud, RNA in situ)
- bty (bloodthirsty): (Segmentation:1-4 somites, RNA in situ) PMID:15890331
- grwd1 (glutamate rich WD repeat containing 1): (Gastrula:Germ-ring, RNA in situ); (Gastrula:Bud, RNA in situ); 4 more
- hoxd4a (homeobox D4a): (Segmentation:1-4 somites, RNA in situ) PMID:16102743
- isl1a (ISL LIM homeobox 1a): (Segmentation:10-13 somites, RNA in situ) PMID:8575312; (Segmentation:5-9 somites, RNA in situ) PMID:8575312; 1 more
- cdh7a (cadherin 7a): (Segmentation:5-9 somites, RNA in situ) PMID:16774849
- hoxb1b (homeobox B1b): (Gastrula:Bud, RNA in situ); (Gastrula:Bud, RNA in situ) PMID:16611693; 4 more
- pax2a (paired box 2a): (Segmentation:10-13 somites, western) PMID:1436081; (Gastrula:Bud, RNA in situ) PMID:19007769; 1 more
- lft1 (lefty1): (Gastrula:Shield, RNA in situ); (Gastrula:Germ-ring, RNA in situ); 5 more
- cdx4 (caudal type homeobox 4): (Segmentation:10-13 somites, RNA in situ) PMID:17507415; (Gastrula:Bud, RNA in situ) PMID:17507415; 1 more
- isl2a (ISL LIM homeobox 2a): (Segmentation:10-13 somites, RNA in situ) PMID:8575312; (Segmentation:5-9 somites, RNA in situ) PMID:8575312
- fgf8a (fibroblast growth factor 8a): (Gastrula:50%-epiboly, RNA in situ); (Gastrula:90%-epiboly, RNA in situ); 5 more
- barhl2 (BarH like homeobox 2): (Gastrula:Bud, RNA in situ) PMID:30777146
- jag1a (jagged canonical Notch ligand 1a): (Segmentation:10-13 somites, RNA in situ) PMID:15830385
- kpnb1 (karyopherin subunit beta 1): (Segmentation:5-9 somites, RNA in situ)
- mdkb (midkine b): (Gastrula:Bud, RNA in situ) PMID:11133157
- ntn1b (netrin 1b): (Segmentation:10-13 somites, RNA in situ) PMID:9152007; (Segmentation:5-9 somites, RNA in situ) PMID:9152007; 1 more
- hesx1 (HESX homeobox 1): (Gastrula:Bud, RNA in situ) PMID:20463883; (Gastrula:Bud, RNA in situ) PMID:16818451
- gsnb (gelsolin b): (Gastrula:Bud, RNA in situ)
- notch3 (notch receptor 3): (Segmentation:10-13 somites, RNA in situ) PMID:15766754
- twist1b (twist family bHLH transcription factor 1b): (Segmentation:5-9 somites, RNA in situ) PMID:17567594; (Segmentation:1-4 somites, RNA in situ) PMID:17685477; 1 more
- msx1a (muscle segment homeobox 1a): (Gastrula:Shield, RNA in situ); (Gastrula:90%-epiboly, RNA in situ); 4 more
- wu:fb16e05 (wu:fb16e05): (Gastrula:Bud, RNA in situ)
- foxj1a (forkhead box J1a): (Segmentation:1-4 somites, RNA in situ) PMID:19011630
- six3b (SIX homeobox 3b): (Gastrula:Bud, RNA in situ) PMID:16854974; (Gastrula:Bud, RNA in situ) PMID:17157484

Structure: neural keel
An intermediate stage (between the neural plate and neural rod) during the early segmentation period in the morphogenesis of the central nervous system primordium; the keel is roughly triangular shaped in cross section.
Identifier: ZFA:0000131
Parent terms: is a anatomical entity; is a portion of tissue
Child terms with annotated genes: presumptive telencephalon (89); presumptive diencephalon (128); posterior neural keel (185); anterior neural keel (309); midbrain hindbrain boundary neural keel (57)
